Organism: Homo sapiens
Source: MSigDB 2026.2.Hs, Human Phenotype Ontology

Members (81):
MT-CO3, GALC, MT-ND1, GFM2, ISCA1, IARS2, GAMT, TEFM, MT-TS2, FDXR, MT-TQ, MT-TF, MT-CO1, HPDL, SUCLG1, SQOR, MT-TH, MTRFR, MT-TW, MT-ND5, ASPNAT, POLR3A, FDFT1, GATM, NDUFB7,
MRPL39, COX16, SDHD, ACAT1, TBCK, FBXL4, RPIA, SLC6A8, ATAD3A, COG8, LIPT2, NAXE, POLRMT, COQ4, HSD17B10, GRM7, MPV17, MRPS34, ASPA, SLC39A8, CACNA1G, PTPMT1, NDUFAF6, FOCAD, ISCA2,
NGLY1, KARS1, ALDH3A2, DNM1L, FARS2, GCSH, IBA57, COX11, SDHB, LYRM4, CYP27A1, MT-ND6, FBXO28, FASTKD5, MT-ND4, MT-TL1, SLC25A12, VARS2, LYRM7, PSAP, MT-TS1, SV2A, SDHAF1, NFU1, ADORA2A,
HTRA2, SLC35A2, PPP2R5C, MECR, ECHS1, MT-CO2

Gene set: HP_ABNORMAL_METABOLIC_BRAIN_IMAGING_BY_MRS
Abnormal metabolic brain imaging by MRS. An anomaly of metabolism in the brain identified by magnetic resonance spectroscopy (MRS). [https://orcid.org/0000-0002-0736-9199]
Exact source: HP:0012705
